Organism: Sus scrofa
Source: Gene Ontology annotations
Aspect: molecular function
Evidence codes: EXP inferred from experiment; IEA electronic annotation

Genes annotated directly (4):
- CYB5R3 (cytochrome b5 reductase 3): enables, EXP PMID:10082957; EXP PMID:11574067; EXP PMID:12459552; EXP PMID:3372498; 2 more
- CYB5R5 (cytochrome b5 reductase 5 (putative)): enables, IEA
- CYB5R1 (cytochrome b5 reductase 1): enables, IEA
- CYB5R4 (cytochrome b5 reductase 4): enables, IEA

GO term: cytochrome-b5 reductase activity, acting on NADH
Catalysis of the reaction: 2 Fe(III)-[cytochrome b5] + NADH = 2 Fe(II)-[cytochrome b5] + NAD+ + H+.
Identifier: GO:0090524
Parent terms: is a cytochrome-b5 reductase activity, acting on NAD(P)H
